# DNA damage sensor activity

Organism: Canis lupus familiaris
Source: Gene Ontology annotations
Aspect: molecular function
Evidence codes: IBA biological aspect of ancestor; IEA electronic annotation

A molecule that recognises toxic DNA structures, for example, double-strand breaks or collapsed replication forks, and initiates a signaling response.

Genes annotated directly (4):
- AUNIP (aurora kinase A and ninein interacting protein): enables, IBA; IEA
- RAD23B (RAD23 homolog B, nucleotide excision repair protein): enables, IEA
- SIRT6 (sirtuin 6): enables, IEA
- XPC (XPC complex subunit, DNA damage recognition and repair factor): enables, IBA; IEA

Further genes annotated to more specific terms (16):
DMC1, MLH1, MLH3, MSH2, MSH3, MSH4, MSH5, MSH6, PMS1, PMS2, RAD51, RAD51B, RAD51C, RAD51D, XRCC2, XRCC3

Identifier: GO:0140612
Synonyms: DNA damage sensing activity
Parent terms: is a molecular sensor activity
Child terms with annotated genes: ATP-dependent DNA damage sensor activity (16)
